Phenotype: muscle cell of dorsal acute muscle 1
Species: Drosophila melanogaster
Database: FlyBase phenotype annotations (phenotypic class, or the anatomical structure affected)
Description: Any muscle cell (FBbt:00005074) that is part of some dorsal acute muscle 1 (FBbt:00059130).
Identifier: FBbt:00110221
Synonyms: DA1 muscle cell
Parent terms: is a dorsal acute muscle cell; is a larval internal muscle cell; part of dorsal acute muscle 1
Child terms with annotated genes: muscle cell of mesothoracic dorsal acute muscle 1 (5); muscle cell of A1-7 dorsal acute muscle 1 (26)

Genes whose perturbation gives this phenotype (3):
- foi (fear-of-intimacy): foi<C887> (embryonic stage) PMID:27068109
- mspo (M-spondin): mspo<c26> PMID:20708593
- numb (numb): numb<2> (embryonic stage 15) PMID:19906847

Further genes annotated to more specific terms (25):
- aop (anterior open)
- blow (blown fuse)
- byn (brachyenteron)
- Cdk1 (Cyclin-dependent kinase 1)
- csw (corkscrew)
- Egfr (Epidermal growth factor receptor)
- eve (even skipped)
- htl (heartless)
- insc (inscuteable)
- klar (klarsicht)
- koi (klaroid)
- lmd (lame duck)
- lqf (liquid facets)
- mbc (myoblast city)
- Mef2 (Myocyte enhancer factor 2)
- mib2 (mind bomb 2)
- mir-1 (mir-1 stem loop)
- N (Notch)
- pnt (pointed)
- rho (rhomboid)
- sing (singles bar)
- sns (sticks and stones)
- spi (spitz)
- vn (vein)
- wg (wingless)
